Organism: Sus scrofa
Source: Gene Ontology annotations
Aspect: molecular function
Evidence codes: IBA biological aspect of ancestor; IEA electronic annotation

Genes annotated directly (1):
- SCTR: enables, IBA; IEA

GO term: secretin receptor activity
Combining with secretin to initiate a change in cell activity.
Identifier: GO:0015055
Parent terms: is a G protein-coupled receptor activity
